Organism: Canis lupus familiaris
Source: Gene Ontology annotations
Aspect: biological process
Evidence codes: IBA biological aspect of ancestor; IEA electronic annotation

Genes annotated directly: involved in, IEA (18):
PLCE1, PIP5KL1, PIP5K1C, PLCB4, PLCB1, PIP4K2C, MTMR6, PIKFYVE, PIP4K2A, OCRL, PIP5K1A, PIP4K2B, MTMR7, IP6K3, SYNJ2, PIP5K1B, PLCB3, PLA2G3

Genes annotated directly: involved in, IBA; IEA (7):
- PLCH1 (phospholipase C eta 1)
- PLCG1 (phospholipase C gamma 1)
- PLCL2 (phospholipase C like 2)
- PLCL1 (phospholipase C like 1 (inactive))
- PLCB2 (phospholipase C beta 2)
- PLCG2 (phospholipase C gamma 2)
- PLCH2 (phospholipase C eta 2)

Further genes annotated to more specific terms (37):
PTEN, SACM1L, CDS1, LCLAT1, INPP5K, BPNT2, DGKE, FIG4, MTMR10, INPP1, LOC487974, MTMR12, MBOAT7, MTMR3, MTMR2, MTM1, SYNJ1, IMPA2, LPGAT1, INPPL1, MTMR1, MTMR4, IMPA1, INPP5J, PIP4P1,
INPP5E, CDIPT, INPP5D, VAC14, PIP4P2, INPP5B, AGPAT5, MTMR9, MTMR11, INPP5A, BPNT1, INPP5F

GO term: phosphatidylinositol metabolic process
The chemical reactions and pathways involving phosphatidylinositol, any glycophospholipid in which a sn-glycerol 3-phosphate residue is esterified to the 1-hydroxyl group of 1D-myo-inositol.
Identifier: GO:0046488
Synonyms: phosphatidylinositol metabolism; phosphoinositide metabolic process; phosphoinositide metabolism; PtdIns metabolic process; PtdIns metabolism
Parent terms: is a glycerophospholipid metabolic process
Child terms with annotated genes: phosphatidylinositol biosynthetic process (9); phosphatidylinositol acyl-chain remodeling (4); phosphatidylinositol dephosphorylation (33)
